# translation release factor activity, codon specific

Organism: Aspergillus nidulans FGSC A4
Source: Gene Ontology annotations
Aspect: molecular function
Evidence codes: IBA biological aspect of ancestor; IEA electronic annotation

A translation release factor that is specific for one or more particular termination codons; acts at the ribosomal A-site and require polypeptidyl-tRNA at the P-site.

Genes annotated directly (1):
- ANIA_08853 (translation termination factor snpA): enables, IBA; IEA

Identifier: GO:0016149
Parent terms: is a translation release factor activity
